# Primordial germ cell (PGC), Testis

Organism: Homo sapiens
Source: CellMarker 2.0
Tissue: Testis
Condition: normal

Marker genes (1):
- TFAP2C (transcription factor AP-2 gamma): experiment (PMID 33168808)

Cell Ontology: CL:0000586
Papers: Reconstitution of prospermatogonial specification in vitro from human induced pluripotent stem cell. Nature communications 2020 (PMID 33168808)
